Organism: Mus musculus
Source: MSigDB 2026.2.Mm, GO molecular function

Members (26):
Vsig4, C8a, Apcs, Cfhr4, C3ar1, Ptx3, Cfhr2, Cr2, Itgam, Cd93, Itgb2, Cd59b, Cfh, C4a, Mptx2, Masp2, Mptx1, Cd59a, Phb1, Calr, Megf10, Cr1l, C1qbp, C5ar1, C4b,
Crp

Gene set: GOMF_COMPLEMENT_BINDING
complement binding
Exact source: GO:0001848
